# UGACAGA

Organism: Arabidopsis thaliana
Source: miEAA, miRBase Seed family mature

microRNAs (3):
ath-miR157a-5p, ath-miR157b-5p, ath-miR157c-5p
